# negative regulation of serine-type peptidase activity

Organism: Mus musculus
Source: Gene Ontology annotations
Aspect: biological process
Evidence codes: IMP mutant phenotype

Any process that stops, prevents or reduces the frequency, rate or extent of serine-type peptidase activity.

Genes annotated directly (1):
- Spink5 (serine peptidase inhibitor, Kazal type 5): acts upstream of or within, IMP (negatively regulates serine-type peptidase activity) PMID:20179351

Further genes annotated to more specific terms (7):
Serpina1a, Serpina1b, Serpina1d, Serpina1e, Spink1, Spink2, Spink6

Identifier: GO:1902572
Synonyms: down regulation of serine-type peptidase activity; down-regulation of serine-type peptidase activity; downregulation of serine-type peptidase activity
Parent terms: is a negative regulation of peptidase activity
Child terms with annotated genes: negative regulation of serine-type endopeptidase activity (7)
